# SMAD2 (SMAD family member 2) (part 1 of 7)

Organism: Homo sapiens
Source: GTRD 20.06
Method: at least one ChIP-seq meta-cluster of the factor in the promoter, -1000 to +100 bp from the transcription start site

Bound genes (20222):
A1BG A1BG-AS1 A2M-AS1 A2MP1 AAAS AACS AADAT AAGAB AAMDC AAMP AANAT AAR2 AARD AARS1 AARS2 AARSD1 AASDH AASDHPPT AASS AATF ABAT ABCA1 ABCA11P ABCA12 ABCA15P
ABCA17P ABCA2 ABCA3 ABCA4 ABCA5 ABCA7 ABCA8 ABCB1 ABCB10 ABCB5 ABCB6 ABCB7 ABCB8 ABCB9 ABCC1 ABCC10 ABCC11 ABCC13 ABCC3 ABCC4 ABCC5 ABCC5-AS1 ABCC8 ABCC9 ABCD1
ABCD2 ABCD3 ABCD4 ABCE1 ABCF1 ABCF2 ABCF2P1 ABCF3 ABCG1 ABCG2 ABCG4 ABHD1 ABHD10 ABHD11 ABHD12 ABHD12B ABHD13 ABHD14A ABHD14A-ACY1 ABHD14B ABHD15 ABHD16A ABHD17A ABHD17B ABHD17C
ABHD18 ABHD2 ABHD3 ABHD4 ABHD5 ABHD6 ABHD8 ABI1 ABI2 ABI3BP ABITRAM ABL1 ABL2 ABLIM1 ABLIM2 ABLIM3 ABO ABR ABRACL ABRAXAS1 ABRAXAS2 ABT1 ABTB1 ABTB2 ABTB3
AC000403.1 AC001226.1 AC002064.1 AC002310.2 AC002310.4 AC002368.1 AC002456.1 AC002470.1 AC002511.1 AC002558.2 AC003087.1 AC003101.2 AC003102.1 AC003965.2 AC003986.1 AC003986.2 AC003986.3 AC003988.1 AC003991.1 AC004053.1 AC004080.2 AC004080.4 AC004156.1 AC004160.1 AC004233.1
AC004233.2 AC004233.3 AC004241.4 AC004257.1 AC004448.1 AC004522.3 AC004691.1 AC004771.3 AC004771.4 AC004803.1 AC004817.3 AC004825.2 AC004830.2 AC004839.2 AC004895.1 AC004908.2 AC004917.1 AC005008.2 AC005013.1 AC005041.3 AC005046.1 AC005082.1 AC005180.2 AC005224.1 AC005225.2
AC005229.4 AC005280.1 AC005288.1 AC005332.1 AC005332.4 AC005342.1 AC005381.1 AC005486.1 AC005523.1 AC005537.1 AC005540.1 AC005586.2 AC005592.1 AC005606.2 AC005614.1 AC005618.1 AC005625.1 AC005692.1 AC005696.1 AC005759.1 AC005779.2 AC005785.1 AC005786.2 AC005823.2 AC005828.4
AC005837.4 AC005901.1 AC005906.2 AC005912.2 AC005920.1 AC005921.2 AC005944.1 AC006026.3 AC006033.2 AC006058.3 AC006116.9 AC006159.2 AC006213.2 AC006238.1 AC006299.1 AC006449.2 AC006449.6 AC006483.2 AC006504.7 AC006511.4 AC006994.2 AC007029.1 AC007036.3 AC007223.1 AC007250.1
AC007283.1 AC007347.1 AC007375.3 AC007405.2 AC007405.3 AC007463.1 AC007513.1 AC007563.2 AC007663.3 AC007686.2 AC007686.3 AC007834.1 AC007849.1 AC007879.3 AC007881.3 AC007950.2 AC007952.4 AC008060.2 AC008063.2 AC008083.3 AC008115.1 AC008115.3 AC008403.3 AC008406.3 AC008440.3
AC008443.4 AC008494.3 AC008543.5 AC008572.1 AC008592.2 AC008601.1 AC008608.2 AC008622.2 AC008641.1 AC008652.1 AC008655.2 AC008676.1 AC008686.1 AC008703.1 AC008705.2 AC008734.2 AC008735.2 AC008738.1 AC008738.5 AC008750.5 AC008763.1 AC008764.6 AC008808.1 AC008869.1 AC008871.1
AC008875.1 AC008897.2 AC008937.1 AC008957.3 AC008991.1 AC009041.4 AC009055.2 AC009061.1 AC009065.7 AC009088.3 AC009093.4 AC009093.6 AC009097.2 AC009097.4 AC009110.1 AC009126.1 AC009133.2 AC009133.4 AC009163.7 AC009271.1 AC009309.1 AC009403.2 AC009487.1 AC009487.3 AC009495.3
AC009522.1 AC009560.1 AC009570.1 AC009654.1 AC009812.1 AC009951.5 AC009955.2 AC009961.1 AC010163.1 AC010198.1 AC010201.1 AC010205.1 AC010223.1 AC010271.2 AC010280.1 AC010319.3 AC010325.2 AC010327.5 AC010336.1 AC010387.1 AC010468.2 AC010487.3 AC010504.1 AC010547.2 AC010595.1
AC010632.1 AC010654.1 AC010729.2 AC010735.2 AC010761.2 AC010761.5 AC010761.6 AC010768.2 AC010776.2 AC010907.2 AC010913.1 AC010976.1 AC010980.1 AC010997.2 AC010997.3 AC010997.5 AC011363.1 AC011369.1 AC011445.2 AC011455.1 AC011466.1 AC011468.5 AC011474.2 AC011479.3 AC011481.1
AC011495.3 AC011498.1 AC011511.3 AC011516.1 AC011518.1 AC011700.1 AC011731.1 AC011815.1 AC011815.2 AC011997.1 AC012150.1 AC012170.2 AC012184.1 AC012213.2 AC012291.2 AC012306.2 AC012313.7 AC012313.9 AC012322.1 AC012355.1 AC012358.3 AC012368.1 AC012409.1 AC012409.3 AC012442.2
AC012485.1 AC012501.2 AC012508.1 AC012508.2 AC012531.1 AC012574.1 AC012615.1 AC012676.1 AC012676.3 AC013394.1 AC013451.2 AC013480.1 AC013549.3 AC013565.3 AC013724.1 AC013726.1 AC013727.1 AC013731.1 AC015712.1 AC015712.4 AC015712.7 AC015722.1 AC015726.2 AC015795.1 AC015802.1
AC015802.4 AC015802.5 AC015813.1 AC015813.4 AC015849.2 AC015871.4 AC015908.4 AC015912.3 AC015961.1 AC016027.1 AC016257.1 AC016405.2 AC016526.4 AC016700.3 AC016737.2 AC016738.1 AC016773.1 AC016813.1 AC016831.1 AC016876.3 AC016877.3 AC017006.1 AC017053.1 AC017083.1 AC017100.1
AC017104.1 AC018358.1 AC018553.1 AC018553.2 AC018653.1 AC018653.3 AC018680.1 AC018730.1 AC018926.1 AC018926.2 AC019131.1 AC019209.1 AC020656.2 AC020659.2 AC020719.1 AC020765.2 AC020910.5 AC020922.3 AC020922.4 AC020934.2 AC020978.4 AC020980.1 AC021016.3 AC021188.1 AC021242.3
AC021491.1 AC021549.1 AC021979.2 AC022007.1 AC022098.2 AC022098.4 AC022113.1 AC022144.1 AC022146.2 AC022154.1 AC022167.1 AC022201.2 AC022364.1 AC022447.2 AC022447.6 AC022509.3 AC022509.4 AC022613.2 AC022784.2 AC022784.3 AC022916.1 AC023137.1 AC023347.1 AC023389.1 AC023509.3
AC023790.2 AC023794.5 AC024267.6 AC024451.4 AC024575.1 AC024579.1 AC024651.2 AC024909.1 AC025031.4 AC025048.1 AC025259.1 AC025262.1 AC025271.3 AC025283.2 AC025287.2 AC025437.5 AC025442.1 AC025465.3 AC025539.1 AC025580.3 AC025752.1 AC025766.1 AC025773.1 AC025946.1 AC026124.2
AC026191.1 AC026202.2 AC026202.3 AC026355.2 AC026471.1 AC026691.1 AC026770.1 AC026780.1 AC026785.3 AC026803.2 AC026950.2 AC027031.2 AC027279.2 AC027307.1 AC027343.1 AC027373.1 AC027449.1 AC027451.1 AC027601.3 AC027644.3 AC027682.4 AC027682.6 AC027801.1 AC027801.3 AC034102.3
AC034102.6 AC034198.2 AC034206.1 AC034223.1 AC040170.1 AC040914.1 AC040934.1 AC044798.2 AC044849.1 AC048341.2 AC048383.1 AC048387.1 AC051619.6 AC051619.7 AC051619.8 AC051649.1 AC053503.5 AC055717.2 AC055811.3 AC060234.3 AC064801.1 AC064836.3 AC067750.1 AC067930.1 AC068025.1
AC068196.1 AC068205.2 AC068389.2 AC068473.5 AC068580.1 AC068594.1 AC068675.1 AC068724.1 AC068726.1 AC068790.4 AC068790.5 AC068790.6 AC068831.6 AC068987.2 AC069148.1 AC069185.1 AC069213.1 AC069287.2 AC072062.1 AC073046.1 AC073050.1 AC073263.2 AC073314.1 AC073325.1 AC073389.1
AC073508.3 AC073655.2 AC073842.2 AC073896.4 AC073957.1 AC073964.1 AC073987.1 AC074032.1 AC074044.1 AC074050.2 AC074099.1 AC074135.1 AC074194.1 AC074212.1 AC078802.1 AC078842.2 AC078846.1 AC078850.2 AC078880.1 AC078883.2 AC078909.1 AC078929.1 AC079070.1 AC079174.1 AC079305.1
AC079305.3 AC079310.1 AC079313.2 AC079336.1 AC079336.3 AC079349.1 AC079447.1 AC079610.1 AC079790.1 AC079834.2 AC079896.1 AC079949.1 AC079949.2 AC080013.5 AC080129.1 AC080188.1 AC082651.4 AC083836.1 AC083843.2 AC083880.1 AC084018.1 AC084018.2 AC084082.1 AC084116.1 AC084125.1
AC084346.1 AC084365.1 AC084398.2 AC084781.2 AC084809.1 AC084864.1 AC084871.1 AC087190.1 AC087239.1 AC087280.2 AC087289.2 AC087388.1 AC087500.2 AC087501.1 AC087620.1 AC087623.1 AC087623.2 AC087749.2 AC087752.3 AC090109.1 AC090115.1 AC090206.1 AC090360.1 AC090409.1 AC090517.2
AC090527.3 AC090589.2 AC090607.5 AC090617.1 AC090630.1 AC090679.2 AC090826.2 AC090844.2 AC090912.1 AC090948.1 AC090970.2 AC090993.1 AC091044.1 AC091045.1 AC091133.3 AC091179.1 AC091212.1 AC091271.1 AC091564.2 AC091588.1 AC091705.1 AC091736.1 AC091820.2 AC091917.2 AC091965.1
AC092140.1 AC092143.2 AC092171.4 AC092295.1 AC092468.1 AC092535.4 AC092567.1 AC092634.4 AC092652.2 AC092667.1 AC092675.1 AC092675.2 AC092720.1 AC092807.3 AC092810.3 AC092903.2 AC092925.1 AC092941.1 AC092941.2 AC092944.1 AC092958.2 AC093010.2 AC093152.1 AC093249.2 AC093503.1
AC093503.2 AC093512.1 AC093520.1 AC093620.1 AC093702.1 AC093732.1 AC093732.2 AC093752.2 AC093802.2 AC093904.1 AC093904.4 AC093911.1 AC096540.1 AC096588.1 AC096649.1 AC097358.2 AC097532.2 AC097639.1 AC097724.1 AC098614.1 AC098828.2 AC098850.2 AC098934.4 AC099343.2 AC099398.1
AC099509.2 AC099524.1 AC099541.1 AC099684.3 AC099786.1 AC099811.5 AC100778.3 AC100793.2 AC100810.3 AC100835.1 AC102941.1 AC102953.2 AC103591.3 AC103702.1 AC103724.3 AC103740.2 AC103809.1 AC103876.1 AC103925.1 AC103952.1 AC104063.1 AC104071.1 AC104123.1 AC104187.1 AC104365.2
AC104389.5 AC104461.1 AC104472.1 AC104506.1 AC104521.1 AC104564.2 AC104564.3 AC104564.4 AC104640.1 AC104662.2 AC104667.1 AC104777.1 AC104825.1 AC104985.1 AC104985.2 AC105020.6 AC105105.1 AC105105.2 AC105105.3 AC105137.2 AC105219.2 AC105271.1 AC105345.1 AC105935.1 AC106028.2
AC106028.5 AC106053.1 AC106739.1 AC106744.1 AC106789.1 AC106791.2 AC106795.3 AC106799.1 AC107072.1 AC107241.1 AC107294.1 AC107373.2 AC107884.2 AC108002.1 AC108025.1 AC108134.2 AC108136.1 AC108142.1 AC108482.1 AC109462.2 AC109471.1 AC110285.5 AC110285.6 AC110769.2 AC111170.1
AC112220.2 AC112236.2 AC112907.1 AC112907.3 AC113189.1 AC113331.1 AC113391.2 AC113398.2 AC114271.1 AC114488.3 AC114489.1 AC114730.1 AC114956.1 AC114956.3 AC115102.1 AC115618.1 AC115618.2 AC116021.1 AC116025.2 AC116035.1 AC116036.2 AC116351.2 AC116609.2 AC117383.1 AC117386.2
AC117394.2 AC118553.1 AC118754.2 AC118755.2 AC119427.1 AC120024.1 AC120498.9 AC121338.1 AC121338.2 AC121757.1 AC121761.2 AC122719.2 AC123595.1 AC123595.2 AC124067.1 AC124067.2 AC124067.4 AC124276.1 AC124290.2 AC124861.1 AC124944.1 AC125494.1 AC125603.1 AC125603.3 AC126175.2
AC126177.3 AC126696.1 AC126773.6 AC127002.2 AC127521.1 AC128687.2 AC128709.1 AC128709.3 AC129492.2 AC130343.2 AC130710.1 AC131094.1 AC131212.1 AC131235.3 AC131254.2 AC132872.1 AC132872.2 AC132938.1 AC133485.3 AC133550.2 AC133550.3 AC133552.5 AC133919.1 AC134043.2 AC134349.1
AC134682.1 AC134772.1 AC135048.2 AC135048.3 AC135050.4 AC135050.5 AC135178.4 AC135279.4 AC135371.1 AC137579.1 AC137590.2 AC137630.3 AC137834.2 AC138207.4 AC138393.3 AC138466.1 AC139149.1 AC139493.2 AC139530.1 AC142472.1 AC144450.1 AC144833.1 AC144836.1 AC145207.2 AC145207.7
AC145285.3 AC145285.6 AC147067.1 AC211433.2 AC211476.2 AC231533.1 AC233280.1 AC233976.1 AC233992.1 AC233992.3 AC239799.1 AC242426.2 AC242426.3 AC242988.1 AC243547.2 AC243571.2 AC243585.2 AC243773.1 AC243773.2 AC243829.1 AC243830.2 AC243960.3 AC244453.1 AC244453.2 AC244453.3
AC245014.1 AC245014.3 AC245052.1 AC246785.3 AC254629.1 AC254633.1 ACAA1 ACAA2 ACACA ACAD10 ACAD11 ACAD8 ACAD9 ACADL ACADM ACADS ACADSB ACADVL ACAN ACAP1 ACAP2 ACAP3 ACAT1 ACAT2 ACBD3
ACBD4 ACBD5 ACBD7 ACCS ACD ACE ACER1 ACER2 ACER3 ACHE ACIN1 ACKR2 ACKR3 ACLY ACO1 ACO2 ACOT1 ACOT11 ACOT13 ACOT2 ACOT6 ACOT7 ACOT8 ACOT9 ACOX1
ACOX3 ACOXL ACP1 ACP2 ACP5 ACP6 ACSF2 ACSF3 ACSL1 ACSL3 ACSL4 ACSL6 ACSL6-AS1 ACSM3 ACSS1 ACSS2 ACSS3 ACTA1 ACTA2 ACTB ACTG1 ACTG1P25 ACTL6A ACTL6B ACTMAP
ACTN1 ACTN1-DT ACTN2 ACTN3 ACTN4 ACTR10 ACTR1A ACTR1B ACTR2 ACTR3 ACTR3-AS1 ACTR3B ACTR3C ACTR5 ACTR6 ACTR8 ACVR1 ACVR1B ACVR1C ACVR2A ACVR2B ACVR2B-AS1 ACVRL1 ACY1 ACY3
ACYP1 ACYP2 AD000671.3 ADA ADA2 ADAD2-AS1 ADAM10 ADAM11 ADAM12 ADAM15 ADAM17 ADAM19 ADAM22 ADAM23 ADAM28 ADAM29 ADAM32 ADAM8 ADAM9 ADAMTS1 ADAMTS10 ADAMTS15 ADAMTS16 ADAMTS16-AS1 ADAMTS16-DT
ADAMTS17 ADAMTS18 ADAMTS19 ADAMTS2 ADAMTS3 ADAMTS4 ADAMTS5 ADAMTS6 ADAMTS7 ADAMTS7P4 ADAMTS9 ADAMTSL2 ADAMTSL3 ADAMTSL4 ADAMTSL5 ADAP1 ADAP2 ADAR ADARB1 ADARB2 ADAT1 ADAT2 ADAT3 ADCK1 ADCK2
ADCK5 ADCY1 ADCY10 ADCY10P1 ADCY3 ADCY6 ADCY6-DT ADCY7 ADCY9 ADCYAP1R1 ADD1 ADD2 ADD3 ADD3-AS1 ADGRA1 ADGRA2 ADGRA3 ADGRA3P1 ADGRB2 ADGRB3 ADGRE2 ADGRE3 ADGRE5 ADGRF3 ADGRG1
ADGRG3 ADGRG6 ADGRL1 ADGRL1-AS1 ADGRL2 ADGRL3 ADGRL4 ADGRV1 ADH5 ADHFE1 ADI1 ADIG ADIPOQ ADIPOR2 ADISSP ADK ADM ADM2 ADNP ADNP-AS1 ADNP2 ADO ADORA1 ADORA2A ADORA2A-AS1
ADORA2B ADPGK ADPGK-AS1 ADPRH ADPRHL1 ADPRM ADPRS ADRA1A ADRA1B ADRA1D ADRA2A ADRA2C ADRB1 ADRM1 ADSL ADSS1 ADSS2 ADTRP AEBP2 AEN AF067845.1 AF111167.1 AF111169.2 AF129075.2 AF129408.1
AF131216.4 AF213884.3 AFAP1 AFAP1L1 AFDN AFF1 AFF2 AFF3 AFF4 AFF4-DT AFG1L AFG2A AFG2B AFG3L1P AFG3L2 AFMID AFP AFTPH AGA AGAP1 AGAP2 AGAP2-AS1 AGAP3 AGBL3 AGBL4
AGBL5 AGBL5-AS1 AGER AGFG1 AGFG2 AGGF1 AGK AGK-DT AGL AGMAT AGMO AGO1 AGO2 AGO3 AGO4 AGPAT1 AGPAT2 AGPAT3 AGPAT4 AGPAT5 AGPS AGPS-DT AGR2 AGRN AGTPBP1
AGTR1 AGTRAP AHCTF1 AHCY AHCYL1 AHCYL2 AHDC1 AHI1 AHI1-DT AHNAK AHNAK2 AHR AHRR AHSA1 AHSA2P AIDA AIF1L AIFM1 AIFM2 AIG1 AIMP1 AIMP2 AIP AIRIM AJ009632.2
AJ239328.1 AJAP1 AJUBA AK1 AK2 AK3 AK4 AK5 AK6 AK7 AK8 AK9 AKAIN1 AKAP1 AKAP1-DT AKAP10 AKAP12 AKAP13 AKAP17A AKAP19 AKAP2 AKAP3 AKAP5 AKAP7 AKAP8
AKAP8L AKAP9 AKIP1 AKIRIN1 AKIRIN2 AKNA AKNAD1 AKR1A1 AKR1B1 AKR1C8 AKR1D1 AKR1E2 AKR7A2 AKT1 AKT1S1 AKT2 AKT3 AKTIP AL008635.1 AL008636.1 AL008718.2 AL008721.2 AL020996.1 AL020997.2 AL021878.2
AL022157.1 AL022313.2 AL022315.1 AL023803.3 AL023806.1 AL023881.1 AL031432.3 AL031665.2 AL031772.1 AL031773.1 AL031848.1 AL031848.2 AL033381.1 AL033528.2 AL034428.1 AL034548.1 AL035420.3 AL035425.2 AL035701.1 AL049539.1 AL049597.2 AL049612.1 AL049651.2 AL049775.2 AL049780.2
AL049796.1 AL049833.2 AL049870.3 AL049874.3 AL050331.2 AL078587.1 AL080276.2 AL109614.1 AL109659.2 AL109811.4 AL109923.1 AL109933.1 AL109945.1 AL109976.1 AL117332.1 AL117335.1 AL117378.1 AL117379.1 AL118558.3 AL121578.3 AL121672.1 AL121672.3 AL121759.2 AL121761.1 AL121790.1
AL121790.2 AL121820.2 AL121944.1 AL121985.1 AL122008.1 AL132655.3 AL132712.1 AL132796.1 AL132857.1 AL133240.1 AL133304.1 AL133346.1 AL133372.2 AL133396.2 AL133467.2 AL133481.1 AL133520.1 AL133551.1 AL135818.2 AL135905.1 AL135999.3 AL136131.3 AL136141.1 AL136172.1 AL136295.7
AL136298.1 AL136301.1 AL136307.1 AL136309.4 AL136361.1 AL136501.1 AL136964.1 AL136982.7 AL137009.1 AL137024.1 AL137027.1 AL137060.3 AL137071.1 AL137802.2 AL137856.1 AL138760.1 AL138762.1 AL138767.1 AL138831.1 AL138831.2 AL138885.2 AL138895.1 AL138966.2 AL138995.1 AL139023.1
AL139035.1 AL139099.1 AL139099.4 AL139123.1 AL139246.5 AL139286.2 AL139288.1 AL139349.1 AL139383.1 AL139384.2 AL139412.1 AL139424.1 AL157392.4 AL157392.5 AL157400.5 AL157813.1 AL157888.1 AL157904.1 AL158055.1 AL158069.1 AL158151.3 AL158152.2 AL158207.2 AL158211.3 AL158834.2
AL158835.2 AL158847.1 AL160291.1 AL160313.1 AL160411.1 AL161421.1 AL161640.1 AL161669.3 AL161729.1 AL161756.1 AL161757.2 AL161772.1 AL161785.3 AL161937.1 AL162171.1 AL162231.2 AL162274.1 AL162311.3 AL162386.2 AL162431.1 AL162497.1 AL162713.1 AL163953.1 AL352955.1 AL352984.1
AL353622.2 AL353651.1 AL353708.1 AL353708.3 AL353732.1 AL353771.1 AL353801.3 AL353803.4 AL354811.1 AL354861.3 AL354892.1 AL354919.2 AL354956.1 AL355001.2 AL355075.4 AL355297.2 AL355297.3 AL355306.2 AL355472.3 AL355490.2 AL355596.1 AL355803.1 AL356309.2 AL356310.1 AL356441.1
AL356488.2 AL356489.2 AL356859.1 AL357033.3 AL357078.1 AL357314.1 AL357518.1 AL358115.1 AL358472.3 AL358472.4 AL358473.1 AL358613.2 AL358933.1 AL359182.1 AL359317.1 AL359397.1 AL359551.1 AL359710.1 AL359711.2 AL359764.1 AL359878.1 AL359915.1 AL360012.1 AL365295.1 AL365436.2
AL390037.1 AL390294.1 AL390816.2 AL390860.1 AL390866.1 AL391069.3 AL391095.1 AL391095.3 AL391262.1 AL392023.1 AL392046.1 AL392089.1 AL392172.1 AL442128.2 AL445218.1 AL445248.1 AL445645.1 AL445647.1 AL445685.1 AL449266.1 AL449423.1 AL450344.3 AL450992.1 AL451007.2 AL451069.2
AL451085.1 AL512283.1 AL512288.1 AL512380.1 AL512380.2 AL512506.1 AL512598.1 AL512625.2 AL512649.2 AL512652.1 AL512791.1 AL513211.1 AL513320.1 AL513324.1 AL513327.1 AL583722.2 AL583810.2 AL583839.1 AL589765.4 AL589843.1 AL589990.1 AL590133.1 AL590666.3 AL590705.1 AL590714.1
AL590787.1 AL591030.1 AL591167.1 AL591742.2 AL591845.1 AL592071.1 AL592114.3 AL592146.1 AL592182.1 AL592295.4 AL592424.1 AL592431.1 AL592494.2 AL596087.3 AL596094.1 AL596247.1 AL606537.1 AL606970.1 AL627171.1 AL627443.1 AL645608.1 AL645939.4 AL645941.1 AL645941.3 AL662797.1
AL663074.1 AL669970.2 AL672277.1 AL683887.1 AL691403.2 AL691482.3 AL731577.2 AL732314.4 AL807752.2 AL807752.3 AL844908.2 AL928596.1 AL928654.2 ALAD ALAS1 ALCAM ALDH16A1 ALDH18A1 ALDH1A2 ALDH1A3 ALDH1A3-AS1 ALDH1B1 ALDH1L1 ALDH1L1-AS2 ALDH1L2
ALDH2 ALDH3A1 ALDH3A2 ALDH3B1 ALDH3B2 ALDH4A1 ALDH5A1 ALDH6A1 ALDH7A1 ALDH7A1P1 ALDH8A1 ALDH9A1 ALDOA ALDOC ALG1 ALG10 ALG10B ALG11 ALG12 ALG13 ALG14 ALG1L3P ALG1L9P ALG2 ALG3
ALG5 ALG6 ALG8 ALG9 ALKAL1 ALKAL2 ALKBH1 ALKBH2 ALKBH3 ALKBH4 ALKBH5 ALKBH6 ALKBH7 ALKBH8 ALLC ALMS1 ALOX12B ALOX12P2 ALOX15P2 ALOX5 ALOXE3 ALPK1 ALPK2 ALPK2-AS1 ALPL
ALS2 ALS2CL ALYREF AMACR AMBRA1 AMD1 AMDHD1 AMDHD2 AMER1 AMER3 AMFR AMIGO1 AMIGO2 AMIGO3 AMMECR1 AMMECR1L AMN AMN1 AMN1-AS1 AMOT AMOTL1 AMOTL2 AMPD2 AMPD3 AMPH
AMT AMZ1 AMZ2 AMZ2P1 ANAPC1 ANAPC10 ANAPC11 ANAPC13 ANAPC15 ANAPC16 ANAPC2 ANAPC4 ANAPC5 ANAPC7 ANG ANGEL1 ANGEL2 ANGPT1 ANGPT2 ANGPT4 ANGPTL4 ANGPTL6 ANGPTL8 ANK1 ANK2
ANK3 ANKAR ANKDD1A ANKDD1B ANKEF1 ANKFN1 ANKFY1 ANKH ANKHD1 ANKHD1-DT ANKHD1-EIF4EBP3 ANKIB1 ANKK1 ANKLE2 ANKMY1 ANKMY2 ANKRA2 ANKRD1 ANKRD10 ANKRD11 ANKRD11-AS2 ANKRD12 ANKRD13A ANKRD13B ANKRD13C
ANKRD13C-DT ANKRD13D ANKRD16 ANKRD17 ANKRD17-DT ANKRD18B ANKRD19P ANKRD20A11P ANKRD20A18P ANKRD20A5P ANKRD20A8P ANKRD22 ANKRD23 ANKRD24 ANKRD26 ANKRD27 ANKRD28 ANKRD31 ANKRD33B ANKRD33BP1 ANKRD34A ANKRD34B ANKRD34C-AS1 ANKRD36 ANKRD36B
ANKRD36BP2 ANKRD36C ANKRD37 ANKRD39 ANKRD40 ANKRD40CL ANKRD42 ANKRD42-DT ANKRD44 ANKRD46 ANKRD49 ANKRD50 ANKRD52 ANKRD53 ANKRD54 ANKRD6 ANKRD60 ANKRD63 ANKRD7 ANKRD9 ANKS1A ANKS1B ANKS3 ANKS6 ANKUB1
ANKZF1 ANLN ANO1 ANO10 ANO2 ANO3 ANO4 ANO6 ANO7 ANO8 ANO9 ANOS1 ANP32A ANP32AP1 ANP32B ANP32E ANPEP ANTKMT ANTXR1 ANTXR2 ANXA11 ANXA2 ANXA2R-AS1 ANXA3 ANXA4
ANXA5 ANXA6 ANXA7 ANXA9 AOAH AOPEP AOX1 AP000282.1 AP000347.2 AP000350.5 AP000477.1 AP000547.3 AP000640.1 AP000692.2 AP000757.2 AP000763.4 AP000769.2 AP000781.1 AP000842.1 AP000864.1 AP000879.1 AP000879.2 AP000892.1 AP000894.4 AP000911.1
AP000936.1 AP000944.1 AP000997.2 AP001007.3 AP001025.1 AP001046.1 AP001062.2 AP001107.2 AP001107.3 AP001107.4 AP001107.5 AP001160.2 AP001160.3 AP001172.1 AP001172.2 AP001178.1 AP001208.1 AP001266.1 AP001267.1 AP001267.2 AP001267.4 AP001269.4 AP001363.2 AP001412.1 AP001432.1
AP001437.1 AP001453.1 AP001453.2 AP001496.2 AP001596.1 AP001619.1 AP001628.1 AP001893.3 AP001922.3 AP001970.1 AP001972.4 AP002433.1 AP002439.1 AP002478.2 AP002802.1 AP002856.2 AP002893.1 AP003064.2 AP003066.1 AP003068.1 AP003068.3 AP003117.2 AP003119.1 AP003119.3 AP003174.1
AP003419.2 AP003419.3 AP003472.2 AP003498.1 AP003555.2 AP003559.1 AP003680.1 AP003900.1 AP003969.1 AP004550.1 AP004609.1 AP004609.3 AP005131.2 AP005131.6 AP005137.2 AP005202.1 AP005203.1 AP005264.1 AP005329.3 AP005432.2 AP005436.3 AP006287.2 AP006621.1 AP006621.4 AP1AR
AP1B1 AP1G1 AP1G2 AP1M1 AP1M2 AP1S1 AP1S2 AP1S3 AP2A1 AP2A2 AP2B1 AP2M1 AP2S1 AP3B1 AP3B2 AP3D1 AP3M1 AP3M2 AP3S1 AP3S2 AP4B1 AP4E1 AP4M1 AP4S1 AP5B1
AP5M1 AP5S1 AP5Z1 APAF1 APBA1 APBA2 APBA3 APBB1 APBB2 APBB3 APC APC2 APCDD1 APCDD1L APCDD1L-DT APEH APELA APEX1 APEX2 APH1A APH1B API5 APIP APLF APLNR
APLP1 APLP2 APMAP APOA2 APOBEC3B APOBEC3B-AS1 APOBEC3C APOBEC3D APOBEC3F APOBEC3G APOC1 APOC3 APOD APOE APOL2 APOL3 APOLD1 APOM APOO APOOL APP APP-DT APPBP2 APPL1 APPL2
APRT APTR APTX AQP11 AQP3 AQP4 AQP4-AS1 AQP5 AQP5-AS1 AQP6 AQP7 AQP8 AQR AR ARAF ARAP1 ARAP2 ARAP2-AS1 ARAP3 ARB2A ARCN1 AREG AREL1 ARF1 ARF3
ARF4 ARF5 ARF6 ARFGAP1 ARFGAP2 ARFGAP3 ARFGEF1 ARFGEF1-DT ARFGEF2 ARFGEF3 ARFIP1 ARFIP2 ARFRP1 ARG1 ARG2 ARGLU1 ARHGAP1 ARHGAP10 ARHGAP11A ARHGAP11B-DT ARHGAP12 ARHGAP15 ARHGAP17 ARHGAP18 ARHGAP19
ARHGAP20 ARHGAP21 ARHGAP22 ARHGAP23 ARHGAP24 ARHGAP25 ARHGAP26 ARHGAP27 ARHGAP28 ARHGAP29 ARHGAP29-AS1 ARHGAP31 ARHGAP31-AS1 ARHGAP32 ARHGAP33 ARHGAP4 ARHGAP40 ARHGAP42 ARHGAP42-AS1 ARHGAP44 ARHGAP45 ARHGAP5 ARHGAP6 ARHGAP8 ARHGDIA
ARHGDIG ARHGEF1 ARHGEF10 ARHGEF11 ARHGEF12 ARHGEF15 ARHGEF16 ARHGEF17 ARHGEF17-AS1 ARHGEF18 ARHGEF19 ARHGEF2 ARHGEF2-AS2 ARHGEF25 ARHGEF26 ARHGEF26-AS1 ARHGEF28 ARHGEF3 ARHGEF33 ARHGEF37 ARHGEF38 ARHGEF39 ARHGEF4 ARHGEF4-AS1 ARHGEF40
ARHGEF6 ARHGEF7 ARHGEF7-AS2 ARHGEF9 ARID1A ARID1B ARID2 ARID3A ARID3B ARID3C ARID4A ARID4B ARID5A ARID5B ARIH1 ARIH2 ARIH2OS ARK2C ARK2N ARL1 ARL10 ARL11 ARL13B ARL14 ARL14EP
ARL14EPP1 ARL15 ARL16 ARL2 ARL2-SNX15 ARL2BP ARL3 ARL4A ARL4C ARL4D ARL5A ARL5B ARL6 ARL6IP1 ARL6IP4 ARL6IP5 ARL6IP6 ARL8A ARL8B ARMC1 ARMC10 ARMC2 ARMC5 ARMC6 ARMC7
ARMC8 ARMC9 ARMCX1 ARMCX2 ARMCX3 ARMCX4 ARMCX5 ARMCX5-GPRASP2 ARMCX6 ARMH1 ARMH3 ARMH4 ARNT ARNT2 ARNT2-DT ARPC1A ARPC1B ARPC2 ARPC3 ARPC4 ARPC4-TTLL3 ARPC5 ARPC5L ARPIN ARPIN-AP3S2
ARPP19 ARPP21 ARRB1 ARRB2 ARRDC1 ARRDC1-AS1 ARRDC2 ARRDC3 ARRDC3-AS1 ARRDC4 ARSA ARSB ARSD ARSG ARSI ARSJ ARSK ART5 ARTN ARV1 ARVCF ARX AS3MT ASAH1 ASAH2B
ASAP1 ASAP2 ASAP3 ASB1 ASB13 ASB15-AS1 ASB16-AS1 ASB6 ASB7 ASB8 ASB9 ASCC1 ASCC2 ASCC3 ASCL2 ASF1A ASF1B ASGR1 ASH1L ASH2L ASIC1 ASIC2 ASIC3 ASL ASNS
ASNSD1 ASPG ASPH ASPHD1 ASPHD2 ASPM ASPSCR1 ASRGL1 ASS1 ASTE1 ASTL ASTN2 ASXL1 ASXL2 ASXL3 ATAD1 ATAD2 ATAD2B ATAD3A ATAD3B ATAD5 ATAT1 ATE1 ATF1 ATF2
ATF3 ATF4 ATF5 ATF6 ATF6-DT ATF6B ATF7 ATF7-AS1 ATF7-NPFF ATF7IP ATF7IP2 ATG10 ATG101 ATG12 ATG13 ATG14 ATG16L1 ATG16L2 ATG2A ATG2B ATG3 ATG4A ATG4B ATG4C ATG4D
ATG5 ATG7 ATG9A ATG9B ATIC ATL1 ATL2 ATL3 ATM ATMIN ATN1 ATOH1 ATOH8 ATOSA ATOSB ATOX1 ATP10A ATP10B ATP10D ATP11A ATP11B ATP11C ATP12A ATP13A1 ATP13A2
ATP13A3 ATP13A4 ATP13A5 ATP1A1 ATP1A1-AS1 ATP1A2 ATP1A3 ATP1B1 ATP1B2 ATP1B3 ATP23 ATP2A1 ATP2A1-AS1 ATP2A2 ATP2A3 ATP2B1 ATP2B1-AS1 ATP2B4 ATP2C1 ATP2C2 ATP5F1A ATP5F1B ATP5F1C ATP5F1D ATP5F1E
ATP5IF1 ATP5MC1 ATP5MC2 ATP5MC3 ATP5ME ATP5MF ATP5MF-PTCD1 ATP5MFP1 ATP5MG ATP5MGP3 ATP5MJ ATP5MK ATP5PB ATP5PD ATP5PF ATP5PO ATP6AP1 ATP6AP1-DT ATP6AP2 ATP6V0A1 ATP6V0A2 ATP6V0A4 ATP6V0B ATP6V0C ATP6V0D1
ATP6V0D1-DT ATP6V0D2 ATP6V0E1 ATP6V0E2 ATP6V0E2-AS1 ATP6V1A ATP6V1B1-AS1 ATP6V1B2 ATP6V1C1 ATP6V1C2 ATP6V1D ATP6V1E1 ATP6V1E2 ATP6V1F ATP6V1G1 ATP6V1G2 ATP6V1G2-DDX39B ATP6V1H ATP7A ATP7B ATP8A1 ATP8A2 ATP8B1 ATP8B1-AS1 ATP8B2
ATP8B3 ATP8B4 ATP8B5P ATP9B ATPAF1 ATPAF2 ATPSCKMT ATR ATRAID ATRN ATRNL1 ATRX ATXN1 ATXN10 ATXN1L ATXN2 ATXN2-AS ATXN2L ATXN3 ATXN7 ATXN7L1 ATXN7L2 ATXN7L3 ATXN7L3-AS1 ATXN7L3B
AUH AUNIP AUP1 AURKA AURKAIP1 AURKB AUTS2 AVEN AVL9 AVPI1 AVPR1B AVPR1B-DT AXDND1 AXIN1 AXIN2 AXL AZGP1 AZGP1P1 AZI2 AZIN1 AZIN2 B2M B3GALNT1 B3GALNT2 B3GALT4
B3GALT5 B3GALT5-AS1 B3GALT6 B3GALT9 B3GAT1 B3GAT3 B3GLCT B3GNT2 B3GNT3 B3GNT4 B3GNT5 B3GNT7 B3GNT8 B4GALNT1 B4GALNT2 B4GALNT3 B4GALT1 B4GALT1-AS1 B4GALT2 B4GALT3 B4GALT4 B4GALT5 B4GALT6 B4GALT7 B4GAT1
B4GAT1-DT B9D1 B9D2 BAALC BABAM1 BABAM2 BACC1 BACE1 BACE1-AS BACE2 BACH2 BAD BAG1 BAG2 BAG3 BAG4 BAG5 BAG6 BAHCC1 BAHD1 BAIAP2 BAIAP2-DT BAIAP2L1 BAIAP2L2 BAIAP3
BAK1 BAMBI BANCR BANF1 BANK1 BANP BAP1 BARD1 BARHL1 BARHL2 BARX1 BARX1-DT BARX2 BASP1 BASP1-AS1 BATF BATF2 BATF3 BAX BAZ1A BAZ1A-AS1 BAZ1B BAZ2A BAZ2B BBC3
BBIP1 BBLN BBOF1 BBOX1-AS1 BBS1 BBS10 BBS12 BBS2 BBS4 BBS5 BBS7 BBS7-DT BBS9 BBX BCAM BCAN-AS2 BCAP29 BCAP31 BCAR1 BCAR3 BCAR4 BCAS1 BCAS2 BCAS3 BCAS4
BCAT1 BCAT2 BCCIP BCDIN3D BCDIN3D-AS1 BCKDHA BCKDHB BCKDK BCL10 BCL11A BCL11B BCL2 BCL2L1 BCL2L11 BCL2L12 BCL2L13 BCL2L2 BCL2L2-PABPN1 BCL3 BCL6 BCL6B BCL7A BCL7B BCL7C BCL9
BCL9L BCLAF1 BCOR BCORL1 BCR BCRP2 BCRP8 BCS1L BCYRN1 BDH1 BDH2 BDKRB1 BDKRB2 BDNF BDNF-AS BDP1 BECN1 BEGAIN BEND3 BEND4 BEND6 BEND7 BEST1 BEST3 BET1
BET1L BEX1 BEX2 BEX3 BEX4 BEX5 BFAR BFSP1 BFSP2 BFSP2-AS1 BHLHE22 BHLHE22-AS1 BHLHE23 BHLHE40 BHLHE40-AS1 BHLHE41 BICD1 BICD1-AS1 BICD2 BICDL1 BICDL2 BICRA BICRA-AS2 BICRAL BID
BIN1 BIN3 BIRC2 BIRC3 BIRC5 BIRC6 BIRC7 BIVM BKGD BLCAP BLM BLMH BLNK BLOC1S1 BLOC1S2 BLOC1S3 BLOC1S4 BLOC1S5 BLOC1S5-TXNDC5 BLOC1S6 BLTP1 BLTP2 BLTP3A BLTP3B BLTP3B-DT
BLVRA BLVRB BLZF1 BMAL1 BMAL2 BMERB1 BMF BMI1 BMP1 BMP2K BMP3 BMP4 BMP6 BMP7 BMP8A BMP8B BMPER BMPR1A BMPR1B BMPR2 BMS1 BMS1P4 BMS1P4-AGAP5 BNC1 BNC2
BNC2-AS1 BNIP1 BNIP2 BNIP3 BNIP3L BNIP3P14 BNIPL BOC BOD1 BOD1L1 BOK BOLA1 BOLA3 BOLA3-DT BOP1 BORA BORCS5 BORCS7 BORCS8 BPGM BPHL BPIFB2 BPIFC BPNT1 BPNT2
BPTF BRAF BRAP BRAT1 BRCA1 BRCA2 BRCC3 BRD10 BRD2 BRD3 BRD3OS BRD4 BRD7 BRD8 BRD9 BRDT BRF1 BRF2 BRI3 BRI3BP BRICD5 BRINP1 BRINP2 BRINP3 BRINP3-DT
BRIP1 BRIX1 BRK1 BRME1 BRMS1 BRMS1L BROX BRPF1 BRPF3 BRSK1 BRSK2 BRWD1 BRWD3 BSCL2 BSDC1 BSG BSN BSN-DT BTAF1 BTBD1 BTBD10 BTBD19 BTBD2 BTBD3 BTBD6
BTBD7 BTBD8 BTBD9 BTC BTD BTF3 BTF3L4 BTG1 BTG2 BTG2-DT BTG3 BTG3-AS1 BTG4 BTK BTN2A1 BTN2A2 BTN2A3P BTN3A1 BTN3A2 BTN3A3 BTNL12P BTNL2 BTNL9 BTRC BUB1
BUB1B BUB3 BUD13 BUD13-DT BUD23 BUD31 BUD31P1 BX005266.1 BX255925.1 BX284668.6 BX323046.1 BX470209.1 BYSL BZW1 BZW1-AS1 BZW2 C10orf143 C10orf53 C10orf55 C10orf67 C10orf88 C10orf88B C10orf95 C10orf95-AS1 C11orf24
